# mmu-miR-29b

Organism: Mus musculus
Source: miRecords validated targets

Validated targets (14):
- Acvr2a (activin receptor IIA): PMID 19342382
- Arpc3 (actin related protein 2/3 complex, subunit 3): PMID 21930776
- Col1a1 (collagen, type I, alpha 1): PMID 18723672; PMID 19342382
- Col1a2 (collagen, type I, alpha 2): PMID 18723672
- Col3a1 (collagen, type III, alpha 1): PMID 18723672
- Col4a2 (collagen, type IV, alpha 2): PMID 19342382
- Col5a3 (collagen, type V, alpha 3): PMID 19342382
- Dusp2 (dual specificity phosphatase 2): PMID 19342382
- Eln (elastin): PMID 18723672
- Fbn1 (fibrillin 1): PMID 18723672
- Hdac4 (histone deacetylase 4): PMID 19342382
- mct1 (modifier of curly tail 1): PMID 21646425
- Tgfb3 (transforming growth factor, beta 3): PMID 19342382
- Yy1 (YY1 transcription factor): PMID 18977326
